GO term: purine ribonucleoside salvage
Species: Bos taurus
Database: Gene Ontology annotations
Description: Any process which produces a purine nucleoside from derivatives of it, without de novo synthesis.
Identifier: GO:0006166
Parent terms: is a purine-containing compound salvage; is a nucleoside salvage; is a purine ribonucleoside biosynthetic process
Aspect: biological process
Evidence codes: IEA electronic annotation; ISS sequence or structural similarity

Genes annotated directly (1):
- HPRT1 (hypoxanthine phosphoribosyltransferase 1): involved in, IEA; ISS

Genes annotated directly: involved in, IEA (4):
ADK, E1BA06, LOC510369, LOC788520
